iModulon: Cysteine-1 iModulon
Species: Escherichia coli K-12 MG1655
Database: iModulonDB, dataset precise1k
Regulator: CysB
Function: Cysteine biosynthesis, sulfate assimilation
Category: Uncharacterized
Overlap with the known regulon: precision 50%, recall 52%
Method: independent component analysis of an RNA expression compendium
Expression variance explained: 0.71%

Member genes:
- iaaA (b0828): isoaspartyl dipeptidase proenzyme [Amino acid transport and metabolism]
- gsiA (b0829): glutathione ABC transporter ATP binding subunit GsiA [Inorganic ion transport and metabolism]
- gsiB (b0830): glutathione ABC transporter periplasmic binding protein [Amino acid transport and metabolism]
- yciW (b1287): putative oxidoreductase [Function unknown]
- tcyP (b1729): cystine/sulfocysteine:cation symporter [Intracellular trafficking, secretion, and vesicular transport]
- tcyN (b1917): cystine ABC transporter ATP binding subunit [Inorganic ion transport and metabolism]
- tcyL (b1918): cystine ABC transporter membrane subunit [Inorganic ion transport and metabolism]
- dcyD (b1919): D-cysteine desulfhydrase [Amino acid transport and metabolism]
- tcyJ (b1920): cystine ABC transporter periplasmic binding protein [Amino acid transport and metabolism]
- cbl (b1987): DNA-binding transcriptional activator Cbl [Transcription]
- yeeD (b2012): putative sulfurtransferase YeeD [Post-translational modification, protein turnover,and chaperones]
- yeeE (b2013): inner membrane protein YeeE [Function unknown]
- yeiE (b2157): putative LysR-type transcriptional regulator YeiE [Transcription]
- cysK (b2414): O-acetylserine sulfhydrylase A [Amino acid transport and metabolism]
- cysM (b2421): cysteine synthase B [Amino acid transport and metabolism]
- cysA (b2422): sulfate/thiosulfate ABC transporter ATP binding subunit [Inorganic ion transport and metabolism]
- cysW (b2423): sulfate/thiosulfate ABC transporter inner membrane subunit CysW [Inorganic ion transport and metabolism]
- cysU (b2424): sulfate/thiosulfate ABC transporter inner membrane subunit CysU [Inorganic ion transport and metabolism]
- cysP (b2425): thiosulfate/sulfate ABC transporter periplasmic binding protein CysP [Inorganic ion transport and metabolism]
- ygbE (b2749): conserved inner membrane protein YgbE [Function unknown]
- cysC (b2750): adenylyl-sulfate kinase [Nucleotide transport and metabolism]
- cysN (b2751): sulfate adenylyltransferase subunit 1 [Coenzyme transport and metabolism]
- cysD (b2752): sulfate adenylyltransferase subunit 2 [Coenzyme transport and metabolism]
- cysH (b2762): phosphoadenosine phosphosulfate reductase [Amino acid transport and metabolism]
- cysI (b2763): sulfite reductase, hemoprotein subunit [Coenzyme transport and metabolism]
- cysJ (b2764): sulfite reductase, flavoprotein subunit [Amino acid transport and metabolism]
- nlpA (b3661): lipoprotein-28 [Cell wall/membrane/envelope biogenesis]
- sbp (b3917): sulfate/thiosulfate ABC transporter periplasmic binding protein Sbp [Inorganic ion transport and metabolism]
- zraP (b4002): zinc responsive, periplasmic protein with chaperone activity [Cell motility]
- iraD (b4326): anti-adaptor protein IraD, inhibitor of sigma(S) proteolysis [Function unknown]
- ytiC (b4720): protein YtiC
- ytiD (b4721): protein YtiD
